Compound: Toluylene Red
Species: Homo sapiens
Database: DSigDB
Evidence: text mining of abstracts

Genes named with it (10):
- ACHE (acetylcholinesterase (Yt blood group)): PMID 21216346, 23020987, 22119541, 21215426, 24321649, 22155396
- CASP3 (caspase 3): PMID 24995283, 20937367, 24708784, 23201440, 20648016, 24812569
- CYP2C8 (cytochrome P450 family 2 subfamily C member 8): PMID 24446304, 24446304, 24446304, 24446304, 24446304
- GPX1 (glutathione peroxidase 1): PMID 20202670, 24008074, 23562135, 21971971, 22410726, 22504028
- LDHA (lactate dehydrogenase A): PMID 23654097, 23193988, 22727203, 22727203, 22875538, 21847659
- LYZ (lysozyme): PMID 22479452, 21315156, 20804782, 23727180, 21847659, 24321649
- P2RY4 (pyrimidinergic receptor P2Y4): PMID 22687423, 24134854, 20932893, 20422261, 20118629, 21739333
- PGP (phosphoglycolate phosphatase): PMID 21761734, 23542683, 20648016, 21394068, 24650999
- ROS1 (ROS proto-oncogene 1, receptor tyrosine kinase): PMID 21193009, 23895432, 21570462, 22414563, 23201440, 22731695
- SLC7A1 (solute carrier family 7 member 1): PMID 24524868, 20202670, 24636493, 23178839, 24008074, 21971971
